Organism: Homo sapiens
Source: Harmonizome dataset DisGeNET Gene-Disease Associations
Set type: disease
Association: gene-disease associations curated from genetic association studies
Measurement: genetic association by data aggregation from genome-wide association and other genetic association studies

Genes (12):
ATXN1 ATXN3 DCTN4 FMR1 GGCT GTF2H1 KHDRBS1 LOC100996717 NBPF19 NUP62 SQSTM1 SUMO1

Set: Neuronal Intranuclear Inclusion Disease
Link: https://www.disgenet.org/browser/0/1/0/C1863843
